# HOPS complex

Organism: Xenopus tropicalis
Source: Gene Ontology annotations
Aspect: cellular component
Evidence codes: IBA biological aspect of ancestor; IEA electronic annotation

A multimeric protein complex that associates with the vacuolar membrane, late endosomal (multivesicular body) and lysosomal membranes. HOPS is a tethering complex involved in vesicle fusion.

Genes annotated directly (4):
- vps11 (VPS11, CORVET/HOPS core subunit): part of, IEA; IBA
- vps16 (VPS16, CORVET/HOPS core subunit): part of, IEA; IBA
- vps18 (VPS18, CORVET/HOPS core subunit): part of, IBA
- vps41 (VPS41, HOPS complex subunit): part of, IEA; IBA

Further genes annotated to more specific terms (1):
vps39

Identifier: GO:0030897
Parent terms: is a membrane protein complex; is a vesicle tethering complex
Child terms with annotated genes: vacuolar HOPS complex (1)
